IRE1-mediated unfolded protein response
Candida dubliniensis CD36, Gene Ontology annotations

The series of molecular signals mediated by the endoplasmic reticulum stress sensor IRE1 (Inositol-requiring transmembrane kinase/endonuclease). Begins with activation of IRE1 in response to endoplasmic reticulum (ER) stress, and ends with regulation of a downstream cellular process, e.g. transcription. One target of activated IRE1 is the transcription factor HAC1 in yeast, or XBP1 in mammals; IRE1 cleaves an intron of a mRNA coding for HAC1/XBP1 to generate an activated HAC1/XBP1 transcription factor, which controls the up regulation of UPR-related genes. At least in mammals, IRE1 can also signal through additional intracellular pathways including JNK and NF-kappaB.

Identifier: GO:0036498
Synonyms: endoplasmic reticulum unfolded protein response; IRE1 signaling; IRE1 branch of UPR; UPR signaling by IRE1 stress sensor
Parent terms: is a endoplasmic reticulum unfolded protein response
Aspect: biological process
Evidence codes: IEA electronic annotation

Genes annotated directly (2):
- IRE1 (bifunctional endoribonuclease/protein kinase): acts upstream of or within, IEA
- KAR2 (Hsp70 family ATPase): acts upstream of or within, IEA
